Pit cell, Stomach
Mus musculus, CellMarker 2.0

Papers: Defining the Identity and Dynamics of Adult Gastric Isthmus Stem Cells. Cell stem cell 2019 (PMID 31422913)
Tissue: Stomach
Condition: normal

Marker genes (1):
- Muc5ac (mucin 5, subtypes A and C, tracheobronchial/gastric): experiment (PMID 31422913)
